Organism: Homo sapiens
Source: MSigDB 2026.2.Hs, GO biological process

Members (6):
EPO YBX3 ARHGEF2 SCN2A CASP3 PTGS2

Set: GOBP_INTRINSIC_APOPTOTIC_SIGNALING_PATHWAY_IN_RESPONSE_TO_OSMOTIC_STRESS
intrinsic apoptotic signaling pathway in response to osmotic stress
Exact source: GO:0008627
